vascular endothelial growth factor receptor-3 signaling pathway
Gallus gallus, Gene Ontology annotations

The series of molecular signals initiated by a ligand binding to a vascular endothelial growth factor receptor-3 (VEGFR-3) on the surface of a target cell, and ending with the regulation of a downstream cellular process, e.g. transcription.

Identifier: GO:0036325
Synonyms: FLT4 signaling pathway; VEGFR-3 signaling pathway; VEGFR3 signaling pathway
Parent terms: is a vascular endothelial growth factor receptor signaling pathway
Aspect: biological process
Evidence codes: IEA electronic annotation

Genes annotated directly (1):
- CLEC14A (C-type lectin domain containing 14A): involved in, IEA
